eosinophil, blood pelvis
Homo sapiens, Human Reference Atlas ASCT+B tables

Located in: Blood
Organ: blood pelvis

Gene markers (7):
CPA3, CLC, IL5RA, HDC, HPGDS, GATA2, MS4A3

Protein markers (3):
CD15+, FcER1A+, CD125+
